# Cajal body

Organism: Danio rerio
Source: Gene Ontology annotations
Aspect: cellular component
Evidence codes: IBA biological aspect of ancestor; IDA direct assay; IEA electronic annotation; ISS sequence or structural similarity

A class of nuclear body, first seen after silver staining by Ramon y Cajal in 1903, enriched in small nuclear ribonucleoproteins, and certain general RNA polymerase II transcription factors; ultrastructurally, they appear as a tangle of coiled, electron-dense threads roughly 0.5 micrometers in diameter; involved in aspects of snRNP biogenesis; the protein coilin serves as a marker for Cajal bodies. Some argue that Cajal bodies are the sites for preassembly of transcriptosomes, unitary particles involved in transcription and processing of RNA.

Genes annotated directly (7):
- coil (coilin p80): is active in, IBA
- lsg1 (large 60S subunit nuclear export GTPase 1): located in, ISS; IEA
- sart3 (spliceosome associated factor 3, U4/U6 recycling protein): located in, ISS; IEA
- smn1 (survival of motor neuron 1, telomeric): is active in, IBA | located in, ISS; IEA
- toe1 (target of EGR1, exonuclease): is active in, IBA
- uspl1 (ubiquitin specific peptidase like 1): is active in, IBA | located in, IDA PMID:22878415; IEA
- wrap53 (WD repeat containing, antisense to TP53): is active in, IBA | located in, IEA

Genes annotated directly: located in, IEA (10):
- ak6 (adenylate kinase 6)
- ddx46 (DEAD-box helicase 46)
- dkc1 (dyskerin pseudouridine synthase 1)
- hmbox1a (homeobox containing 1a)
- hmbox1b (homeobox containing 1 b)
- prpf31 (PRP31 pre-mRNA processing factor 31 homolog (yeast))
- smndc1 (survival motor neuron domain containing 1)
- tgs1 (trimethylguanosine synthase 1)
- vrk1 (VRK serine/threonine kinase 1)
- zgc:103482 (zgc:103482)

Identifier: GO:0015030
Synonyms: coiled body
Parent terms: is a nuclear ribonucleoprotein granule
